GO term: protein-disulfide reductase (glutathione) activity
Species: Homo sapiens
Database: Gene Ontology annotations
Description: Catalysis of the reaction: 2 glutathione + protein-disulfide = glutathione disulfide+ protein-dithiol.
Identifier: GO:0019153
Synonyms: protein-disulphide reductase (glutathione) activity
Parent terms: is a protein-disulfide reductase activity; is a oxidoreductase activity, acting on a sulfur group of donors, disulfide as acceptor
Aspect: molecular function
Evidence codes: IBA biological aspect of ancestor; IDA direct assay; IEA electronic annotation

Genes annotated directly (3):
- CLIC3 (CLIC family member 3): enables, IDA PMID:28198360
- TXNDC12 (thioredoxin domain containing 12): enables, IDA PMID:12761212; IEA; IBA
- DNAJC10 (DnaJ heat shock protein family (Hsp40) member C10): enables, IEA
